Organism: Macaca mulatta
Source: Gene Ontology annotations
Aspect: biological process
Evidence codes: IEA electronic annotation

Genes annotated directly: involved in, IEA (6):
ACVR1C, ARHGDIB, CALR, GJA1, NODAL, TIMP1

GO term: negative regulation of trophoblast cell migration
Any process that stops, prevents or reduces the frequency, rate or extent of trophoblast cell migration.
Identifier: GO:1901164
Synonyms: down regulation of trophoblast cell migration; down-regulation of trophoblast cell migration; downregulation of trophoblast cell migration
Parent terms: is a negative regulation of cell migration; is a negative regulation of multicellular organismal process; is a regulation of trophoblast cell migration; is a negative regulation of reproductive process
Regulates: negatively regulates trophoblast cell migration
